Curated Gene Ontology annotations of one organism
Evidence codes: ISS sequence or structural similarity

mitochondrial inner membrane (cellular component, GO:0005743)
- MT-CYB (Cytochrome b): located in, ISS

Organism: Microtus longicaudus
